PSPC1 (Homo sapiens): relations recorded in curated interaction databases

PSPC1 interacts with ABCE1 (BioGRID) [PMID 35271311]; ABCF2 (BioGRID) [PMID 35271311]; ACAD11 (BioGRID) [PMID 35271311]; ACTC1 (BioGRID) [PMID 30890647]; ADAR (BioGRID) [PMID 35271311]; ADARB1 (BioGRID) [PMID 32433965]; AGO3 (IntAct/BioGRID) [PMID 19167051]; AK6 (IntAct) [PMID 20974138]; ALYREF (BioGRID) [PMID 35271311]; ANKRD17 (BioGRID) [PMID 35271311]; AR (BioGRID) [PMID 12810069, 35785414]; ARHGAP21 (BioGRID) [PMID 32203420]; ARHGAP22 (BioGRID) [PMID 32203420]; ARHGAP24 (BioGRID) [PMID 36168627]; ARHGAP26 (IntAct/BioGRID) [PMID 32203420]; ARHGAP35 (BioGRID) [PMID 32203420]; ARHGAP36 (BioGRID) [PMID 32203420]; ARHGEF10L (BioGRID) [PMID 32203420]; ARHGEF15 (BioGRID) [PMID 32203420]; ASCC1 (BioGRID) [PMID 35271311]; ASCC3 (BioGRID) [PMID 35271311]; ATF1 (BioGRID) [PMID 25192599]; ATXN2 (BioGRID) [PMID 35271311]; ATXN2L (BioGRID) [PMID 24981860]; AVEN (BioGRID) [PMID 35271311].
PSPC1 interacts with BAP1 (BioGRID) [PMID 35446349]; BCAR1 (BioGRID) [PMID 33001583]; BIRC3 (BioGRID) [PMID 30948266]; BMI1 (BioGRID) [PMID 24457600]; BRD4 (BioGRID) [PMID 32416067, 35987950]; BRD7 (BioGRID) [PMID 30940648]; BRIX1 (BioGRID) [PMID 35271311]; BTF3L4 (BioGRID) [PMID 35271311]; BZW2 (BioGRID) [PMID 35271311]; C1orf35 (BioGRID) [PMID 24981860]; C8orf82 (BioGRID) [PMID 32877691]; C9orf72 (IntAct) [PMID 29950492]; CAPRIN1 (BioGRID) [PMID 35271311]; CASC3 (BioGRID) [PMID 35271311]; CBX4 (BioGRID) [PMID 24981860]; CCDC124 (BioGRID) [PMID 35271311]; CCDC22 (IntAct/BioGRID) [PMID 28514442, 33961781, 35271311]; CCDC47 (BioGRID) [PMID 35271311]; CCDC86 (BioGRID) [PMID 35271311]; CCNF (BioGRID) [PMID 36114006]; CCNT1 (IntAct/BioGRID) [PMID 24981860, 35271311]; CCP110 (IntAct) [PMID 35709258]; CD274 (BioGRID) [PMID 32941674]; CD2BP2 (BioGRID) [PMID 28561026]; CDC16 (BioGRID) [PMID 35271311].
PSPC1 interacts with CDK13 (BioGRID) [PMID 35271311]; CDK9 (BioGRID) [PMID 24981860]; CELF1 (BioGRID) [PMID 29395067]; CEP135 (IntAct) [PMID 35709258]; CEP170 (BioGRID) [PMID 26186194]; CFTR (IntAct) [PMID 36012204]; CIT (BioGRID) [PMID 31586073]; CKAP4 (BioGRID) [PMID 24981860, 35271311]; CKMT2 (BioGRID) [PMID 35271311]; CNOT2 (BioGRID) [PMID 35271311]; COMMD2 (BioGRID) [PMID 35271311]; COMMD4 (BioGRID) [PMID 35271311]; COMMD6 (BioGRID) [PMID 35271311]; COMMD8 (BioGRID) [PMID 35271311]; CPSF6 (BioGRID) [PMID 24981860]; CPSF7 (BioGRID) [PMID 24981860]; CRNKL1 (BioGRID) [PMID 35271311]; CSNK1D (BioGRID) [PMID 24981860]; CTTN (BioGRID) [PMID 24981860]; CUL3 (IntAct/BioGRID) [PMID 21145461]; CUL4B (BioGRID) [PMID 28225217]; CUL7 (BioGRID) [PMID 24711643]; DAZL (BioGRID) [PMID 29395067]; DCAF13 (BioGRID) [PMID 24981860]; DDX1 (BioGRID) [PMID 35271311].
PSPC1 interacts with DDX17 (BioGRID) [PMID 35271311]; DDX21 (BioGRID) [PMID 35271311]; DDX3X (BioGRID) [PMID 35271311]; DDX42 (BioGRID) [PMID 24981860]; DDX5 (BioGRID) [PMID 35271311]; DDX56 (BioGRID) [PMID 24981860]; DDX6 (BioGRID) [PMID 35271311]; DHX29 (BioGRID) [PMID 35271311]; DHX30 (BioGRID) [PMID 35271311]; DHX36 (BioGRID) [PMID 35271311]; DHX37 (BioGRID) [PMID 35271311]; DHX57 (BioGRID) [PMID 35271311]; DHX9 (BioGRID) [PMID 35271311]; DISC1 (IntAct/BioGRID) [PMID 29961565, 31413325, 32296183]; DLD (IntAct/BioGRID) [PMID 29128334]; DLG1 (BioGRID) [PMID 35271311]; DNAJB4 (BioGRID) [PMID 26344197]; DOT1L (BioGRID) [PMID 35850772]; DPF2 (BioGRID) [PMID 28533407]; DRG1 (BioGRID) [PMID 35271311]; EDF1 (BioGRID) [PMID 35271311]; EED (BioGRID) [PMID 24457600]; EEF1G (BioGRID) [PMID 35271311]; EFTUD2 (BioGRID) [PMID 28515276]; EGFR (BioGRID) [PMID 24797263].
PSPC1 interacts with EIF1B (BioGRID) [PMID 35271311]; EIF2B1 (BioGRID) [PMID 35271311]; EIF2D (BioGRID) [PMID 35271311]; EIF2S1 (BioGRID) [PMID 35271311]; EIF2S2 (BioGRID) [PMID 35271311]; EIF2S3 (BioGRID) [PMID 35271311]; EIF3A (BioGRID) [PMID 35271311]; EIF3B (BioGRID) [PMID 35271311]; EIF3C (BioGRID) [PMID 35271311]; EIF3D (BioGRID) [PMID 35271311]; EIF3E (BioGRID) [PMID 35271311]; EIF3G (BioGRID) [PMID 35271311]; EIF3H (BioGRID) [PMID 35271311]; EIF3I (BioGRID) [PMID 35271311]; EIF3J (BioGRID) [PMID 35271311]; EIF3K (BioGRID) [PMID 35271311]; EIF3L (BioGRID) [PMID 35271311]; EIF3M (BioGRID) [PMID 35271311]; EIF4A1 (BioGRID) [PMID 35271311]; EIF4A2 (BioGRID) [PMID 35271311]; EIF4A3 (BioGRID) [PMID 35271311]; EIF4B (BioGRID) [PMID 35271311]; EIF4E (BioGRID) [PMID 35271311]; EIF4G1 (BioGRID) [PMID 35271311]; EIF4G3 (BioGRID) [PMID 35271311].
PSPC1 interacts with EIF4H (BioGRID) [PMID 26344197]; EIF5 (BioGRID) [PMID 35271311]; EIF5A (BioGRID) [PMID 24981860]; ELAVL1 (BioGRID) [PMID 29395067, 35271311]; ELAVL2 (BioGRID) [PMID 35271311]; EP300 (BioGRID) [PMID 33742100]; EPRS1 (BioGRID) [PMID 35271311]; ESR1 (IntAct/BioGRID) [PMID 20348541, 31527615]; ESR2 (BioGRID) [PMID 29509190]; ESRP1 (BioGRID) [PMID 35831314]; EXOSC10 (BioGRID) [PMID 35271311]; EXOSC2 (BioGRID) [PMID 35271311]; EXOSC4 (BioGRID) [PMID 35271311]; EXOSC5 (BioGRID) [PMID 35271311]; EXOSC7 (BioGRID) [PMID 35271311]; EXOSC9 (BioGRID) [PMID 35271311]; FAM120A (BioGRID) [PMID 35271311]; FAM76B (BioGRID) [PMID 24981860]; FAM98A (BioGRID) [PMID 35271311]; FARP2 (BioGRID) [PMID 35271311]; FAU (BioGRID) [PMID 35271311]; FBXW7 (BioGRID) [PMID 33658012]; FIP1L1 (BioGRID) [PMID 24981860]; FMR1 (BioGRID) [PMID 35271311]; FOCAD (BioGRID) [PMID 35271311].
PSPC1 interacts with FOXC1 (BioGRID) [PMID 34551306]; FTSJ3 (BioGRID) [PMID 35271311]; FUBP3 (BioGRID) [PMID 29395067]; FUS (BioGRID) [PMID 25192599]; FXR1 (IntAct/BioGRID) [PMID 21653829, 35271311]; FXR2 (BioGRID) [PMID 35271311]; GABARAPL2 (IntAct) [PMID 20562859]; GATA4 (BioGRID) [PMID 35182466]; GEMIN5 (BioGRID) [PMID 35271311]; GIT1 (BioGRID) [PMID 31868085]; GLUD1 (BioGRID) [PMID 24981860]; GMIP (IntAct/BioGRID) [PMID 32203420]; GMPS (BioGRID) [PMID 35831314]; GNL2 (BioGRID) [PMID 35271311]; GNL3 (BioGRID) [PMID 35271311]; GTPBP4 (BioGRID) [PMID 35271311]; H1-10 (BioGRID) [PMID 35271311]; HDAC6 (BioGRID) [PMID 35676659]; HDLBP (BioGRID) [PMID 35271311, 36244648]; HEXIM1 (IntAct/BioGRID) [PMID 24981860]; HIP1R (BioGRID) [PMID 26344197]; HNRNPA0 (BioGRID) [PMID 35271311]; HNRNPA1 (BioGRID) [PMID 34079125]; HNRNPA2B1 (BioGRID) [PMID 35271311]; HNRNPA3 (BioGRID) [PMID 35271311].
PSPC1 interacts with HNRNPC (BioGRID) [PMID 35271311]; HNRNPDL (BioGRID) [PMID 35271311]; HNRNPL (BioGRID) [PMID 35271311]; HNRNPM (BioGRID) [PMID 35271311]; HNRNPR (BioGRID) [PMID 35271311]; HNRNPU (BioGRID) [PMID 35271311]; HNRNPUL2 (BioGRID) [PMID 35271311]; HSPA8 (BioGRID) [PMID 32687490]; IARS1 (BioGRID) [PMID 35271311]; IFI16 (BioGRID) [PMID 25693804, 31665637]; IGF2BP1 (BioGRID) [PMID 35271311]; IGF2BP3 (BioGRID) [PMID 35271311]; ILF2 (BioGRID) [PMID 35271311]; ILF3 (BioGRID) [PMID 35271311]; IMMP1L (IntAct/BioGRID) [PMID 31617661]; IMMP2L (IntAct/BioGRID) [PMID 31617661]; INS (BioGRID) [PMID 32457219]; ISG20L2 (BioGRID) [PMID 35271311]; JMJD6 (IntAct) [PMID 24498420]; JUN (IntAct) [PMID 25609649]; KARS1 (BioGRID) [PMID 35271311]; KDF1 (BioGRID) [PMID 32239614]; KIF14 (BioGRID) [PMID 31586073]; KPNA6 (BioGRID) [PMID 35271311]; KPNB1 (BioGRID) [PMID 35271311].
PSPC1 interacts with KRT31 (IntAct/BioGRID) [PMID 25416956]; KRTAP13-1 (BioGRID) [PMID 25416956]; KTN1 (BioGRID) [PMID 35271311]; LARP1 (BioGRID) [PMID 35271311]; LARP4 (BioGRID) [PMID 35271311]; LARP4B (BioGRID) [PMID 35271311]; LARP7 (BioGRID) [PMID 35271311]; LARS1 (BioGRID) [PMID 35271311]; LAS1L (BioGRID) [PMID 35271311]; LLPH (BioGRID) [PMID 35271311]; LRIF1 (BioGRID) [PMID 16169070]; LRPAP1 (BioGRID) [PMID 24981860]; LRRC59 (BioGRID) [PMID 35271311]; LRRK2 (IntAct) [PMID 31046837]; LSG1 (BioGRID) [PMID 35271311]; LSM12 (BioGRID) [PMID 35271311]; LSM2 (BioGRID) [PMID 35271311]; LYAR (BioGRID) [PMID 24981860, 35271311]; LZTFL1 (BioGRID) [PMID 26344197]; LZTS1 (IntAct/BioGRID) [PMID 32296183]; MAGEB2 (BioGRID) [PMID 35271311]; MAP3K20 (BioGRID) [PMID 35271311]; MAP7D1 (BioGRID) [PMID 35271311]; MAPT (IntAct) [PMID 35063084]; MARS1 (BioGRID) [PMID 35271311].
PSPC1 interacts with MCRIP1 (BioGRID) [PMID 35271311]; MECP2 (BioGRID) [PMID 24981860]; MEN1 (BioGRID) [PMID 35850772]; MEPCE (BioGRID) [PMID 24981860, 35271311]; METTL17 (BioGRID) [PMID 24981860]; MFAP1 (BioGRID) [PMID 24981860]; MRM3 (BioGRID) [PMID 35271311]; MRPS18B (BioGRID) [PMID 35271311]; MRPS23 (BioGRID) [PMID 35271311]; MTDH (BioGRID) [PMID 35271311]; MTHFD1 (BioGRID) [PMID 35271311]; MTNAP1 (BioGRID) [PMID 35271311]; MYBBP1A (BioGRID) [PMID 35271311]; MYC (BioGRID) [PMID 35013218]; NAA40 (BioGRID) [PMID 35271311]; NCBP1 (BioGRID) [PMID 35271311]; NCL (BioGRID) [PMID 35271311]; NDC80 (IntAct/BioGRID) [PMID 24981860]; NEIL3 (BioGRID) [PMID 35031058]; NEK7 (IntAct/BioGRID) [PMID 32707033]; NEPRO (BioGRID) [PMID 35271311]; NFRKB (BioGRID) [PMID 35271311]; NFX1 (BioGRID) [PMID 35271311]; NGEF (BioGRID) [PMID 32203420]; NIFK (BioGRID) [PMID 35271311].
PSPC1 interacts with NKRF (BioGRID) [PMID 35271311]; NLRP7 (BioGRID) [PMID 33838681]; NMD3 (BioGRID) [PMID 35271311]; NMT1 (BioGRID) [PMID 35271311]; NOL9 (BioGRID) [PMID 35271311]; NOMO3 (BioGRID) [PMID 35271311]; NONO (IntAct/DIP/BioGRID) [PMID 16148043, 16169070, 21819346, 22416126, 24981860, 25416956 and 6 more]; NOP56 (BioGRID) [PMID 35271311]; NPM1 (BioGRID) [PMID 30532072]; NR2C1 (BioGRID) [PMID 21670149]; NR2C2 (BioGRID) [PMID 30463901]; NSRP1 (BioGRID) [PMID 24981860]; NSUN2 (BioGRID) [PMID 35271311]; NTRK1 (BioGRID) [PMID 25921289]; NUDT21 (IntAct/BioGRID) [PMID 24981860, 32296183]; NUFIP2 (BioGRID) [PMID 24981860, 35271311]; NUP153 (BioGRID) [PMID 35271311]; NUP35 (BioGRID) [PMID 32344865]; NUP50 (BioGRID) [PMID 35271311]; OBSL1 (BioGRID) [PMID 24711643]; OGT (IntAct/BioGRID) [PMID 27705803, 32994395, 35271311]; ORC6 (IntAct/BioGRID) [PMID 26186194, 28514442]; OSBPL8 (BioGRID) [PMID 35271311]; P4HA2 (BioGRID) [PMID 35271311]; PA2G4 (BioGRID) [PMID 35271311].
PSPC1 interacts with PABPC1 (BioGRID) [PMID 35271311]; PABPC4 (BioGRID) [PMID 35271311]; PARP1 (BioGRID) [PMID 35013556]; PDCD2 (BioGRID) [PMID 35271311]; PDCD4 (BioGRID) [PMID 35271311]; PDHA1 (IntAct/BioGRID) [PMID 29128334]; PEG10 (BioGRID) [PMID 34467244]; PHB1 (BioGRID) [PMID 27025967]; PIP4K2A (BioGRID) [PMID 24981860]; PLEKHA4 (BioGRID) [PMID 31091453]; PML (BioGRID) [PMID 30532072]; PNO1 (BioGRID) [PMID 35271311]; POP1 (BioGRID) [PMID 24981860, 35271311]; PPIL4 (BioGRID) [PMID 24981860]; PPP1CA (BioGRID) [PMID 24981860]; PPP1CC (BioGRID) [PMID 35271311]; PPP1R10 (BioGRID) [PMID 24981860]; PPP1R12A (BioGRID) [PMID 35271311]; PPP5C (BioGRID) [PMID 26344197]; PRKN (BioGRID) [PMID 35256949, 35509820, 35987950]; PRMT1 (BioGRID) [PMID 34728620]; PROSER1 (BioGRID) [PMID 35271311]; PRP4K (BioGRID) [PMID 24981860]; PRPF38A (BioGRID) [PMID 24981860]; PRPF40A (BioGRID) [PMID 24981860].
PSPC1 interacts with PRRC2A (BioGRID) [PMID 35271311]; PRRC2B (BioGRID) [PMID 35271311]; PRRC2C (BioGRID) [PMID 35271311]; QARS1 (BioGRID) [PMID 35271311]; QSER1 (BioGRID) [PMID 35271311]; RACK1 (BioGRID) [PMID 35271311]; RAD21 (BioGRID) [PMID 22145905]; RAF1 (BioGRID) [PMID 36244648]; RANBP17 (BioGRID) [PMID 22939629]; RARA (BioGRID) [PMID 30532072]; RARS1 (BioGRID) [PMID 35271311]; RBM14 (BioGRID) [PMID 35831314]; RBM25 (BioGRID) [PMID 24981860]; RBM39 (BioGRID) [PMID 28302793]; RCL1 (BioGRID) [PMID 24981860]; RFC1 (BioGRID) [PMID 35271311]; RFC4 (BioGRID) [PMID 35271311]; RIF1 (IntAct) [PMID 16169070]; RNF113A (BioGRID) [PMID 35819319]; RPL10 (BioGRID) [PMID 35271311]; RPL10A (BioGRID) [PMID 35271311]; RPL11 (BioGRID) [PMID 35271311]; RPL13 (BioGRID) [PMID 35271311]; RPL13A (BioGRID) [PMID 35271311]; RPL14 (BioGRID) [PMID 35271311].
PSPC1 interacts with RPL15 (BioGRID) [PMID 35271311]; RPL17 (BioGRID) [PMID 35271311]; RPL18 (BioGRID) [PMID 35271311]; RPL19 (BioGRID) [PMID 35271311]; RPL21 (BioGRID) [PMID 35271311]; RPL22 (BioGRID) [PMID 35271311]; RPL23A (BioGRID) [PMID 24981860, 35271311]; RPL26L1 (BioGRID) [PMID 35271311]; RPL27 (BioGRID) [PMID 35271311]; RPL27A (BioGRID) [PMID 35271311]; RPL28 (BioGRID) [PMID 35271311]; RPL3 (BioGRID) [PMID 35271311]; RPL30 (BioGRID) [PMID 35271311]; RPL31 (BioGRID) [PMID 35271311]; RPL34 (BioGRID) [PMID 35271311]; RPL35 (BioGRID) [PMID 35271311]; RPL36 (BioGRID) [PMID 35271311]; RPL38 (BioGRID) [PMID 35271311]; RPL39 (BioGRID) [PMID 35271311]; RPL4 (BioGRID) [PMID 35271311]; RPL5 (BioGRID) [PMID 35271311]; RPL6 (BioGRID) [PMID 35271311]; RPL7 (BioGRID) [PMID 35271311]; RPL7A (BioGRID) [PMID 35271311]; RPL8 (BioGRID) [PMID 35271311].
PSPC1 interacts with RPL9 (BioGRID) [PMID 35271311]; RPL9P7 (BioGRID) [PMID 35271311]; RPL9P8 (BioGRID) [PMID 35271311]; RPLP0 (BioGRID) [PMID 35271311]; RPLP1 (BioGRID) [PMID 35271311]; RPLP2 (BioGRID) [PMID 35271311]; RPS10 (BioGRID) [PMID 35271311]; RPS11 (BioGRID) [PMID 35271311]; RPS13 (BioGRID) [PMID 35271311]; RPS14 (BioGRID) [PMID 35271311]; RPS15 (BioGRID) [PMID 35271311]; RPS15A (BioGRID) [PMID 35271311]; RPS16 (BioGRID) [PMID 35271311]; RPS18 (BioGRID) [PMID 35271311]; RPS19 (BioGRID) [PMID 24981860, 35271311]; RPS2 (BioGRID) [PMID 35271311]; RPS20 (BioGRID) [PMID 35271311]; RPS21 (BioGRID) [PMID 35271311]; RPS24 (BioGRID) [PMID 35271311]; RPS25 (BioGRID) [PMID 35271311]; RPS26 (BioGRID) [PMID 35271311]; RPS27L (BioGRID) [PMID 35271311]; RPS3 (BioGRID) [PMID 35271311]; RPS3A (BioGRID) [PMID 35271311]; RPS4X (BioGRID) [PMID 35271311].
PSPC1 interacts with RPS5 (BioGRID) [PMID 35271311]; RPS6 (BioGRID) [PMID 35271311]; RPS6KB2 (BioGRID) [PMID 25324306]; RPS7 (BioGRID) [PMID 35271311]; RPS8 (BioGRID) [PMID 35271311]; RPS9 (BioGRID) [PMID 35271311]; RPSA (BioGRID) [PMID 24981860, 35271311]; RRBP1 (BioGRID) [PMID 35271311]; RRP1B (BioGRID) [PMID 35271311]; RSBN1 (BioGRID) [PMID 35271311]; RSBN1L (BioGRID) [PMID 35271311]; RSL1D1 (BioGRID) [PMID 35271311]; RTCB (BioGRID) [PMID 35271311]; RTRAF (BioGRID) [PMID 35271311]; RUNX1 (BioGRID) [PMID 28533407]; SART1 (BioGRID) [PMID 24981860]; SCARNA22 (BioGRID) [PMID 22751105]; SDAD1 (BioGRID) [PMID 35271311]; SEC61A1 (BioGRID) [PMID 35271311]; SEC61G (BioGRID) [PMID 35271311]; SERBP1 (BioGRID) [PMID 35271311]; SF3B2 (BioGRID) [PMID 24981860]; SF3B4 (BioGRID) [PMID 24981860]; SFPQ (IntAct/BioGRID) [PMID 16148043, 21819346, 24981860, 28514442, 33961781, 35271311 and 1 more]; SKIC2 (BioGRID) [PMID 35271311].
PSPC1 interacts with SKIC3 (BioGRID) [PMID 35271311]; SLFN11 (BioGRID) [PMID 33863777]; SMAD2 (IntAct/BioGRID) [PMID 18729074]; SMAD3 (IntAct/BioGRID) [PMID 18729074]; SMN1 (BioGRID) [PMID 35271311]; SMN2 (BioGRID) [PMID 35271311]; SNAI1 (BioGRID) [PMID 29331416]; SNCA (BioGRID) [PMID 36634849]; SND1 (BioGRID) [PMID 35271311]; SNIP1 (BioGRID) [PMID 30404004]; SON (BioGRID) [PMID 35271311]; SP100 (IntAct/BioGRID) [PMID 24981860]; SPAST (BioGRID) [PMID 35271311]; SPATS2L (BioGRID) [PMID 35271311]; SRGAP1 (BioGRID) [PMID 32203420]; SRP19 (BioGRID) [PMID 35271311]; SRP54 (BioGRID) [PMID 35271311]; SRP68 (BioGRID) [PMID 35271311]; SRP72 (BioGRID) [PMID 35271311]; SRPK1 (BioGRID) [PMID 35271311]; SRPK2 (BioGRID) [PMID 35271311]; SRPRA (BioGRID) [PMID 35271311]; SRPRB (BioGRID) [PMID 35271311]; SRRT (BioGRID) [PMID 35271311]; SSR3 (BioGRID) [PMID 35271311].
PSPC1 interacts with SSR4 (BioGRID) [PMID 35271311]; STAU1 (BioGRID) [PMID 35271311]; STYX (IntAct/BioGRID) [PMID 28007894]; SYNCRIP (BioGRID) [PMID 35271311]; TADA2A (BioGRID) [PMID 20508642]; TAF2 (BioGRID) [PMID 24981860]; TARBP2 (BioGRID) [PMID 35271311]; TATDN1 (BioGRID) [PMID 26344197]; TBCA (BioGRID) [PMID 35831314]; TBL3 (BioGRID) [PMID 35271311]; TCERG1 (BioGRID) [PMID 16055720]; TEFM (BioGRID) [PMID 35271311]; TET1 (BioGRID) [PMID 35271311]; TET2 (BioGRID) [PMID 35271311]; TET3 (BioGRID) [PMID 35271311]; THOC7 (BioGRID) [PMID 35271311]; TIPARP (BioGRID) [PMID 35439318]; TNIP2 (BioGRID) [PMID 27609421]; TNN (BioGRID) [PMID 22939629]; TNRC6A (BioGRID) [PMID 28813667]; TOP1 (BioGRID) [PMID 24981860]; TOP2B (BioGRID) [PMID 35271311]; TOX4 (BioGRID) [PMID 24981860]; TP53 (BioGRID) [PMID 32807901, 35271311]; TP53BP1 (IntAct/BioGRID) [PMID 29656893].
PSPC1 interacts with TPP2 (BioGRID) [PMID 35271311]; TRA2B (BioGRID) [PMID 35271311]; TRIM67 (BioGRID) [PMID 36215168]; TRMT1L (BioGRID) [PMID 35271311]; TRPV5 (BioGRID) [PMID 26186194]; TSR1 (BioGRID) [PMID 35271311]; U2AF2 (BioGRID) [PMID 26344197, 26641092]; UBA5 (BioGRID) [PMID 35271311]; UBE2O (BioGRID) [PMID 36273042]; UFL1 (BioGRID) [PMID 32807901]; UFM1 (BioGRID) [PMID 35271311]; UPF1 (BioGRID) [PMID 35271311]; USP10 (BioGRID) [PMID 35271311]; VAV3 (BioGRID) [PMID 32203420]; VCP (BioGRID) [PMID 29540532]; VIRMA (BioGRID) [PMID 29507755]; WBP4 (IntAct/BioGRID) [PMID 16055720]; WDR12 (BioGRID) [PMID 26344197]; WDR3 (BioGRID) [PMID 35271311]; WDR5 (BioGRID) [PMID 33022573]; WDR6 (BioGRID) [PMID 35271311]; WDR75 (BioGRID) [PMID 35271311]; WDR76 (BioGRID) [PMID 31353912]; WDR82 (BioGRID) [PMID 24981860]; XRCC6 (BioGRID) [PMID 30585729, 35831314].
PSPC1 interacts with XRN1 (BioGRID) [PMID 35271311]; XRN2 (BioGRID) [PMID 29395067]; YBX3 (BioGRID) [PMID 35271311]; YLPM1 (BioGRID) [PMID 27609421, 35271311]; YTHDC2 (BioGRID) [PMID 35271311]; YTHDF1 (BioGRID) [PMID 35271311]; YTHDF3 (BioGRID) [PMID 35271311]; YY1 (BioGRID) [PMID 24981860]; ZBTB10 (BioGRID) [PMID 30629181]; ZC3H15 (BioGRID) [PMID 35271311]; ZC3H18 (BioGRID) [PMID 29298432]; ZFR (BioGRID) [PMID 35271311]; ZNF263 (BioGRID) [PMID 32051553]; ZNF326 (BioGRID) [PMID 35271311]; ZNF598 (BioGRID) [PMID 35271311]; ZNF622 (BioGRID) [PMID 35271311]; ZNF768 (BioGRID) [PMID 35271311]; ZRANB1 (IntAct/BioGRID) [PMID 32296183, 35944360]; ZSCAN5B (IntAct/BioGRID) [PMID 32296183].
PSPC1 is in a complex with HEXIM1 (CORUM) [PMID 28712728]; MATR3 (CORUM) [PMID 28712728]; NONO (IntAct/CORUM) [PMID 14681455, 22416126, 28712728, 35886974]; PRKDC (CORUM) [PMID 28712728]; RBM14 (CORUM) [PMID 28712728]; SFPQ (IntAct/CORUM) [PMID 14681455, 22416126, 28712728, 35886974]; XRCC5 (CORUM) [PMID 28712728]; XRCC6 (CORUM) [PMID 28712728].